# absent/shortened dynein arms

Organism: Homo sapiens
Source: Harmonizome dataset HPO Gene-Disease Associations
Set type: phenotype
Association: gene-phenotype associations by mapping disease genes to disease phenotypes
Measurement: association by data aggregation

Genes (8):
CCDC39 DNAAF1 DNAAF11 DNAAF3 DNAAF5 DNAL1 NME8 ODAD1

Link: http://compbio.charite.de/hpoweb/showterm?id=HP:0200106
